# P-type potassium:proton transporter activity

Organism: Sus scrofa
Source: Gene Ontology annotations
Aspect: molecular function
Evidence codes: IBA biological aspect of ancestor; IDA direct assay; IEA electronic annotation; ISS sequence or structural similarity

Enables the transfer of a solute or solutes from one side of a membrane to the other according to the reaction: ATP + H2O + H+(in) + K+(out) = ADP + phosphate + H+(out) + K+(in).

Genes annotated directly (2):
- ATP12A (ATPase H+/K+ transporting non-gastric alpha2 subunit): enables, IEA
- ATP4A (ATPase H+/K+ transporting subunit alpha): enables, IEA; IBA; ISS

Complexes and other annotated entities (1):
- Hydrogen:potassium-exchanging ATPase complex: enables, IDA PMID:23091039

Identifier: GO:0008900
Synonyms: hydrogen/potassium-exchanging ATPase activity; hydrogen:potassium exchanging ATPase activity; hydrogen:potassium-exchanging ATPase activity
Parent terms: is a P-type proton-exporting transporter activity; is a P-type potassium transmembrane transporter activity
